tubulin-tyrosine ligase activity
Macaca mulatta, Gene Ontology annotations

Catalysis of the reaction: ATP + detyrosinated alpha-tubulin + L-tyrosine = alpha-tubulin + ADP + phosphate.

Identifier: GO:0004835
Synonyms: tubulinyl-tyrosine ligase activity
Parent terms: is a acid-amino acid ligase activity; is a catalytic activity, acting on a protein
Aspect: molecular function
Evidence codes: IEA electronic annotation

Genes annotated directly (2):
- TTL (tubulin tyrosine ligase): enables, IEA
- POLR1B (RNA polymerase I subunit B): enables, IEA
